Organism: Homo sapiens
Source: miEAA, GO Annotations indirect mature

microRNAs (1):
- hsa-miR-1-3p

microRNA set: hydroxypyruvate isomerase activity (GO:0008903)
